EVSAT
Homo sapiens, Harmonizome dataset DepMap CRISPR Gene Dependency

Breast Invasive Lobular Carcinoma cell line (Cancer Dependency Map)

Link: https://depmap.org/portal/cell_line/ACH-001065
Set type: cell line
Association: gene-cell line associations by sensitivity of cell line to gene knockdown
Measurement: relative cell proliferation

Genes (1215):
SPAG1, GHRH, DUSP2, SLITRK1, PHACTR3, CPTP, CLEC9A, SPO11, ARL9, LRP12, UGT1A9, NPEPL1, ITLN1, KPNA1, RAMP3, CTRC, UST, RTL6, WFDC13, CHAC2, ODF2L, EFCAB14, HEG1, SNX31, CXCR6,
SMIM15, FBXO32, MPZL2, PIGF, TATDN1, HES5, RPS6KA5, YES1, TAS1R3, RNASE12, BBX, ARMCX5, CCDC91, SLAIN1, SLC35E2B, SLC35A5, MYO19, ZFPM2, RDH16, IL1A, ZNF57, ZNF701, CALU, FAM209A, C11orf24,
C9orf153, ZNF92, BBS9, L1TD1, SPIRE1, SDC2, PMEPA1, ZNF471, ZNF81, DHRS11, GDF9, ZSCAN29, PUSL1, CMSS1, RAB28, NAALADL2, TNFRSF18, ZNF850, TMEM67, CHMP2B, MTSS1, TNP1, ASTL, KCNS2, ZNF248,
AKR1C3, UGT2B28, ZNF534, NNAT, HTR6, MAB21L3, DKK4, TMEM33, HACD2, HERC5, HSPH1, SPDEF, RAB40AL, RAPGEF5, CYP2C18, DCPH1, CLCF1, ATG10, SNCG, DHRS9, NT5C3A, AZIN2, KCNV1, GNAT3, RIDA,
SLC32A1, LRATD2, TMEM65, GPR139, ALOX12B, GNAT2, SSH3, CLEC4E, THRA, SPINK4, RHOD, PDZD9, NBL1, PAGE5, RNF141, KIAA1210, ZNF474, SLC25A46, ANXA13, PBOV1, NXPE3, KIAA1586, BORCS7, SGMS2, TACC1,
SEC31A, CTHRC1, NICN1, KRTAP22-1, IFT25, FBXO43, DRC3, APOBEC2, HIGD1C, PROS1, CSF3, C4orf33, ZNF765, C1orf159, MTRR, ZCCHC24, ZFP90, AZI2, BLMH, CA14, CFAP92, MAGEA12, SSX1, TYW2, ZNF391,
LRRC49, TAF7L, NIPSNAP2, GOLM2, SACK1A, ACKR1, TULP3, ACAP3, PCDH17, PALD1, WIPF2, FNDC5, ITPRIPL1, ZNF184, IL20RB, MGAT4A, PRKCZ, PPDPFL, SLC66A1, PRTFDC1, ZKSCAN4, ELOVL7, ANKRD13D, SLC30A6, ZNF69,
ZNF776, KLHL12, EDN2, ALKBH8, MTDH, LRRTM2, SYT12, CCR7, TSPO2, ERLIN1, NPFFR2, CEACAM5, INPP4B, RD3L, ORMDL3, FER1L6, MRM1, TALDO1, DPY19L4, PAPOLG, CCDC138, ZSCAN21, TAS1R2, WNT8A, ZNF382,
NR1I2, SLFN12, IQCJ, ADGRV1, TFPI, APOF, ZFAND2B, AKT1, MICU3, ARB2A, STOML2, PJA1, ALDH4A1, AZIN1, NOX5, LYRM7, PGM2, ZNF79, STK4, ZNF586, NCALD, SPTLC3, TRIB1, ZNF572, SERPINA11,
INHBA, ZBTB10, ARSK, GJD3, RTKN, ANKRD44, PRDX3, TMEM45B, C1orf54, KLRF1, LCA5, CFAP65, BAG5, G6PC2, APCDD1L, ATAD2, SDF4, GRPEL2, TMPRSS11B, COA1, ACAT1, MYO1D, UGT2B11, OTOP3, REM2,
CASS4, EDNRB, BLCAP, PSG11, CYP2C8, ADCYAP1R1, CISD3, C20orf141, TMPRSS11E, ITPKA, RAD54B, ELOVL5, ACSM6, C1QTNF12, PIP4K2B, RBL2, RABEP1, C1orf94, TMEM240, PGLYRP2, WFDC10B, LAMP5, NKIRAS2, PLAT, COPRS,
FMO5, IQCK, TSPYL2, ZBTB7B, IFI35, HGSNAT, TMEM231, BTLA, SLC38A9, IGFBP4, ZCWPW2, SFXN2, CNTFR, GSK3B, PPBP, SELENOP, PACSIN2, EMC8, ZNF625, ZNF664, HTR1F, ZP3, PCGF1, MAGEA4, ALOX15,
MAPKBP1, ZRANB3, ANKRD7, LDLRAP1, ZNF227, ZXDB, TMEM232, ALKAL1, RFTN2, AP4M1, BORCS8, DNAJC15, PANK4, RNF139, SHISA4, NR1D1, RNF186, STC2, OMG, UBE2D4, PIK3CB, ZNF790, ZKSCAN1, TMEM70, TMED4,
FAM187B, KCNMA1, SYPL1, TCP11, MLLT6, CC2D2B, TLCD5, ARMCX4, YY1AP1, KCTD9, TNS4, LRFN5, MUC22, ZNF396, TSC22D4, LURAP1, LRFN4, C5orf63, LRRD1, WDR41, PPIG, KBTBD12, ACY3, TMEM51, SPESP1,
SFT2D1, EIF4A2, CYP24A1, AGO4, NLRP13, KIAA1958, FOXO4, PTGS2, ACSF3, GPR55, FPR2, OGN, ZHX1, GOLT1A, MIF4GD, MTM1, CCL24, TECTB, CMA1, IL17RE, CFAP141, ZNF33B, PIGC, UACA, EVI2A,
POU1F1, BEND6, RNF114, SLC9A5, CDRT15, DYNAP, MIB2, YIPF3, GDAP1, FOXA1, SH2D3A, WFDC8, CXXC4, CLIC2, OXCT1, SCP2D1, CBLB, GLUD2, TPD52, SYCP2, RHBDL3, PTAFR, MAP3K7CL, SPAST, BLOC1S2,
DPY19L1, ANKS4B, NOD1, TNFSF18, IFNGR2, ORAI3, MTERF4, OSR2, WSB1, NEUROD2, STATH, ADGRF5, FASTKD4, AFG1L, NLRC4, LGSN, TYW1, ZNF585B, ADK, DAPL1, CTCFL, KIF20B, HMSD, F9, ABHD14B,
ZNF616, OARD1, ERLN, FBXO2, SLC30A4, TSPAN18, BRWD1, ANKRD22, MTCH1, ARHGAP25, LRRC3C, NTMT1, ATAD3A, PPP2R1B, SUSD3, TMEM9, ASAH1, ZNF3, ESRRA, RGS22, POLM, CALML6, DEPTOR, COA8, ACCSL,
ANP32A, ECPAS, DNAJC16, LRIT2, MIGA2, GUCA2B, METTL4, C15orf40, TLE3, LGI1, RNF170, ZXDA, SOCS2, GNAS, DVL1, RALGPS2, ZNF486, MAGEB1, FREY1, GRHL2, COQ10B, ARPC1B, ATF1, ALAD, H2BC10,
SLC17A5, HIVEP3, ACCS, AURKC, HSD17B14, CCNB3, RHOG, TMOD2, OSBPL1A, TUBB1, P2RY14, CCDC172, TMEM86A, MCTS1, CADM3, IRAK1BP1, CASZ1, PDPN, CCNL2, SCNN1D, ZFP69B, EBAG9, UPRT, CNEP1R1, HBEGF,
GPR27, NABP2, PLA2G2A, LDLR, WASF3, TNFAIP2, KDELR3, DCAF4, ZNF563, KDM7A, AKR7A3, LAPTM4A, ACADM, DERL1, SLC6A5, KCNK16, ZBTB5, IKBKG, SYNC, NSG2, SLC35C1, GNB5, OXER1, INCA1, CALHM2,
HYLS1, NDST2, ENTPD1, SLC2A12, ASB8, MYO1B, NCDN, PIGW, TMED8, DEFB110, IL22, ALDH3B2, ZCCHC17, GSDMA, SNTB1, CCDC9B, GRK2, GPRC5D, STIMATE, CALD1, CHIT1, CLEC17A, KRTAP19-8, IFNA16, NIPA1,
TECPR1, PCGF2, CXCR1, KRTAP19-1, DEFB128, IL12B, MALT1, NT5C3B, LSMEM2, CCR3, SNTN, ELMOD2, FUT9, MMP23B, WDR59, S100G, FKBPL, THEM4, ZFP14, SLC35H1, AP4E1, TDRD7, PBXIP1, CSN2, TAS2R19,
PEX10, CD46, FHOD3, PLA2G15, KDM1A, CHPT1, NFIA, ZNF229, BCL7A, PKIG, KCNH3, SESTD1, KHDRBS1, POGLUT3, AQP11, ANKRD34B, DNAJB5, IREB2, PRR14L, HCCS, NFIX, PECR, SLC35D2, PLAG1, GNRHR,
CDK2AP2, OCIAD2, UGT2A3, SGPL1, SLC35E3, FSD2, FCN1, ARFIP2, GDPD4, PHKG1, TLR3, TLCD3A, NTAQ1, DUS2, GAST, FBXL3, PIGK, ANKRD66, UBE2J2, GNPDA2, TNFAIP8, DSTN, HCRTR1, PPIL6, SMARCAD1,
OSMR, PARD6A, ALDH3A1, ATG7, GLRX, CLIC5, TFEB, C20orf173, CCDC167, TRPT1, ANXA2R, TFAP2C, PIWIL3, RGS1, EXD1, OAS2, TEX15, DALRD3, IFT172, FGFR4, C19orf33, SQLE, CACNB1, CD300LF, TFAP2E,
TMEM126A, BNIPL, SSX3, ZNF71, RANBP17, FBXW7, GABRG1, ZNF704, TECR, C9orf85, SLC12A2, TCF23, SLFNL1, SLC25A31, CYP26C1, BPI, NETO1, CCDC186, SEC11C, ZMYM2, LYRM2, WDR87, AZGP1, LIPC, AKR1B10,
ZNF711, MSH5, GJB7, CREB3L3, PRPS1L1, ERLIN2, MAP4K4, AP1G1, PARD6B, NPHP1, MAPRE1, ATP11A, FXYD7, ARHGEF40, CHIC2, OCIAD1, IL36R, C11orf86, PLA2G2E, LNP1, PRRT4, TOP6BL, ATAD1, DNM3, TMEM52,
TMEM81, GSDMB, DYNLT1, ANGPTL8, ZNF669, PRKG2, SLC25A51, CSHL1, MAP3K12, AMOT, BORCS5, C1QTNF7, ATG3, IL18R1, RIBC1, FRS2, SPINK13, FABP3, CD86, NMUR1, KCTD6, COX8A, UTS2B, STK3, LRP11,
VPS36, KHDC4, EPX, MTERF3, SETD4, ZNF385A, LINGO1, EHD4, CLEC4F, THAP5, TNFSF4, RNF5, SCAF11, LRRC26, SFTPB, TAAR1, KRT6A, HMGA2, ADGRA2, SFTPA2, TJAP1, CGREF1, EIF4H, PCDHGB3, SPACDR,
UPP2, SCN4B, CCDC51, DTX4, MRPS18C, FUT3, KIF2C, MAGEE1, EPHA3, MORN1, UBL4A, NANOS3, CFB, SORBS1, UTS2R, STK26, RBM33, FBXL22, BLM, CCL22, PRPH2, WDR72, MAPKAP1, SMAP1, BRD7,
FGFR2, TSPAN2, TRIM4, SNX2, ACBD6, RBM12B, C10orf88, CD300LD, P2RX6, FGF13, ZNF613, RNF19B, C6orf62, PPP1R16B, LYZ, TMEM14A, CCR8, ART4, DHRS2, CCDC152, TMPRSS7, EMC6, ST3GAL5, NEK6, WEE2,
TPBG, SSC4D, DISP2, KRTAP1-1, PNPLA8, TMEM201, MEPE, RELL2, UPK1B, SLC38A11, DAOA, SLC39A3, TRIR, TGM2, CFAP161, GGNBP2, BTN3A1, EBI3, WDR83OS, COX7B2, TRAP1, CHP1, CFAP44, SNX9, SOWAHA,
USP12, CD2AP, CAV3, GEM, NAPEPLD, SERINC2, DNAJB8, TP53INP1, ZNF90, LRG1, MTFMT, TSEN15, STYXL1, ZCCHC12, AEBP1, LEPROTL1, N4BP2L2, GPAT2, GARIN1A, NKIRAS1, ZNF273, SPATA22, SPACA7, TRIM22, ANKRD40,
PGBD1, TPST1, RNF126, ZNF461, PYHIN1, HOOK3, TRAPPC3L, ZNF813, DSG2, RPL39L, SHOC1, HEPACAM, LAMP3, COMMD6, P2RY10, MTF2, SFI1, MIEN1, TBC1D26, RBFA, GPAT3, RNF31, TAS2R9, ZNF138, FMO4,
SATL1, VWA1, RNASE10, FHL2, AKAIN1, BSPRY, CPOX, TEX19, EXPH5, MUCL1, LEMD2, ADIG, KMT5B, RASD1, CES2, GPX3, RRM2B, MICB, MALSU1, DPYS, ADRA2B, BDKRB1, DCUN1D1, CD247, SEMA6A,
HBZ, GHR, CCL26, TSPAN17, PREP, ATP6V1C2, LZTFL1, MANBAL, ADAMTS13, HECTD2, GPR179, GPA33, TIMM17A, HOXB13, LARP7, ODAM, C1GALT1, RAPGEFL1, RBM26, TAC1, HTR3C, AGO3, ARL6, DNAJC18, CPEB3,
PODNL1, XAGE5, SCMH1, CNN1, SPATA4, LIMA1, YWHAG, CCN3, CMC1, AKR7A2, SPATA2L, DDHD2, NCF2, PRKACB, CCDC62, KPNA4, ZNF438, ZC3H11D, FASN, SCAMP3, SAMD8, GTPBP8, SNN, NKAIN1, SLC37A2,
ACACB, MBLAC1, TADA2B, DEDD, MYO7A, CCDC28B, MRPL11, AGO1, OXR1, VDAC3, ACACA, PHKA1, GNG12, OSTN, SAMD4B, MTIF3, IL32, GPR19, THEMIS, C8orf76, GPC6, NINL, ANGPTL4, GSTA5, CD96,
ACOD1, CXorf65, ATXN7L3, NUPR1, EDC4, PRSS54, DDI2, FAAP20, ACTL10, CIMIP1, CHCHD5, PLAC9, TPD52L1, FADD, CXXC1, GPR161, CD14, PINX1, AURKAIP1, GDPGP1, SPPL2A, TRIM61, TAF9B, YAF2, BIRC2,
C6orf89, LRWD1, ZMIZ2, SERPINH1, RBP4, F11R, CS, DPH7, ADAMTS19, MCM8, PPP1R1A, JMJD4, TTC21B, TRADD, SVIP, ESM1, YME1L1, MBNL2, PREPL, GIP, FAM180A, EFNA1, NKAIN4, LHFPL5, PABPC4,
SLC47A2, CDKN1C, KRTAP1-5, MRPL51, HMMR, RGS4, PRDX5, RET, CDC14A, IVNS1ABP, PLA2G4E, SNX14, ZSCAN16, SULF1, RPIA, NTNG2, CBLN4, GAL, GATB, TMCC2, LEAP2, KCNG1, SURF1, CCDC181, KCNIP2,
FCRLA, SH3BGR, CDIN1, MSL1, CAPZA1, MX2, GALNT7, MAEA, LRRC73, CCL19, FAR2, ANK3, DZANK1, GPR162, ZWILCH, ZNF548, TMEM37, WASHC5, PET117, EIF5B, UGT1A5, SLC25A1, POU2AF3, PGAM2, MTMR6,
PIK3R4, PABPC3, HTR1A, KCNQ4, LEMD3, FIS1, TGM7, OXSR1, ALCAM, ZNF706, GABRR1, FCRLB, SLC7A13, NELL1, CCDC179, TACO1, ZNF560, TOMM70, GALC, TTL, FMC1, COP1, HSD17B12, CIMIP2B, FAM178B,
IDO1, STON2, OMP, CASP9, GHITM, SP7, SPATA46, CEP63, FCGR2B, MRPL2, ACP6, LACC1, INPP1, FRMPD1, RAB3IP, LIN7C, ELOVL2, VPS50, HAS2, IMMT, GOLGA1, ACRV1, RSPO2, PTPRB, GXYLT1,
NKX6-3, VTCN1, MRPS30, GFRAL, ZNF121, PLEKHA6, KLHL42, SACK1C, KLK12, ENDOU, FOXK1, CAMK2B, CROT, CEACAM16, FAM168B, MRPS28, STXBP3, ANGPTL7, TOR1A, GNMT, MRPL46, CST9, GADD45B, ANKHD1, UBA7,
TUFM, SLCO2B1, LIN54, TRIM5, CD1B, SAMD12, NDUFA3, TEKTIP1, WAPL, IPMK, SPACA3, UBE2K, ZFX, PDCL, TIMMDC1, HIF1A, FGF23, TMEM115, ZNF277, CLEC11A, PPIF, LRRC18, SLC26A3, MCF2, VKORC1L1,
S100B, PARP9, C1orf216, TMEM63B, SAMD9L, LRP2, NCKAP5, VWA2, RGL1, FOXJ3, MIOS, LRIF1, PLEKHF2, AARD, PIK3C2A, MTHFD1, WAC, COX15, RICTOR, RASL12, FGF3, CAMK4, NUMB, SLC30A7, ISCA1,
PTGDR2, COX10, PDE4D, CLC, HSD3B7, UBE3A, ALOXE3, SPMAP1, SCML1, STYXL2, SFT2D3, NASP, CARD9, SLC12A7, CZIB
